Organism: Homo sapiens
Source: Harmonizome dataset Sanger Dependency Map Cancer Cell Line Proteomics
Set type: cell line
Association: gene-cell line associations by differential expression of genes across cell lines
Measurement: protein expression by mass spectrometry

Higher abundance (99):
- ADGRE5 (adhesion G protein-coupled receptor E5)
- ANKLE2 (ankyrin repeat and LEM domain containing 2)
- APOB (apolipoprotein B)
- ARMCX3 (armadillo repeat containing X-linked 3)
- ASL (argininosuccinate lyase)
- B2M (beta-2-microglobulin)
- B3GALT6 (beta-1,3-galactosyltransferase 6)
- B4GALT5 (beta-1,4-galactosyltransferase 5)
- BSG (basigin (Ok blood group))
- BST2 (bone marrow stromal cell antigen 2)
- C5orf15 (chromosome 5 open reading frame 15)
- CHST14 (carbohydrate sulfotransferase 14)
- CLPTM1 (CLPTM1 regulator of GABA type A receptor forward trafficking)
- COL5A1 (collagen type V alpha 1 chain)
- COLGALT2 (collagen beta(1-O)galactosyltransferase 2)
- CRTAP (cartilage associated protein)
- DDOST (dolichyl-diphosphooligosaccharide--protein glycosyltransferase non-catalytic subunit)
- DNAJB12 (DnaJ heat shock protein family (Hsp40) member B12)
- EMC1 (ER membrane protein complex subunit 1)
- EMC6 (ER membrane protein complex subunit 6)
- EMC7 (ER membrane protein complex subunit 7)
- ENG (endoglin)
- FNDC3B (fibronectin type III domain containing 3B)
- GNAI3 (G protein subunit alpha i3)
- GPX8 (glutathione peroxidase 8 (putative))
- GRAMD1C (GRAM domain containing 1C)
- HLA-A (major histocompatibility complex, class I, A)
- HLA-C (major histocompatibility complex, class I, C)
- HLA-E (major histocompatibility complex, class I, E)
- HM13 (histocompatibility minor 13)
- HMOX1 (heme oxygenase 1)
- HNRNPA2B1 (heterogeneous nuclear ribonucleoprotein A2/B1)
- IER3IP1 (immediate early response 3 interacting protein 1)
- IFI27 (interferon alpha inducible protein 27)
- ISG15 (ISG15 ubiquitin like modifier)
- ITGA5 (integrin subunit alpha 5)
- LACTB (lactamase beta)
- LDAH (lipid droplet associated hydrolase)
- LMAN2L (lectin, mannose binding 2 like)
- LOC105374608 (uncharacterized LOC105374608)
- LSG1 (large 60S subunit nuclear export GTPase 1)
- METTL9 (methyltransferase 9, His-X-His N1(pi)-histidine)
- MGAT1 (alpha-1,3-mannosyl-glycoprotein 2-beta-N-acetylglucosaminyltransferase)
- MMP14 (matrix metallopeptidase 14)
- MTX1 (metaxin 1)
- NCLN (nicalin)
- NDUFAF4 (NADH:ubiquinone oxidoreductase complex assembly factor 4)
- NEDE (nephropathy, progressive, with deafness)
- NME7 (NME/NM23 family member 7)
- NOTCH2 (notch receptor 2)
- NUB1 (negative regulator of ubiquitin like proteins 1)
- OAS3 (2'-5'-oligoadenylate synthetase 3)
- OPA3 (outer mitochondrial membrane lipid metabolism regulator OPA3)
- P3H1 (prolyl 3-hydroxylase 1)
- P4HA2 (prolyl 4-hydroxylase subunit alpha 2)
- PIGS (phosphatidylinositol glycan anchor biosynthesis class S)
- PRRC1 (proline rich coiled-coil 1)
- PTBP1 (polypyrimidine tract binding protein 1)
- PXDN (peroxidasin)
- RAB7A (RAB7A, member RAS oncogene family)
- RPN1 (ribophorin I)
- SEC61B (SEC61 translocon subunit beta)
- SEC61G (SEC61 translocon subunit gamma)
- SEC62 (SEC62 preprotein translocation factor)
- SIL1 (SIL1 nucleotide exchange factor)
- SLC16A3 (solute carrier family 16 member 3)
- SLC25A5 (solute carrier family 25 member 5)
- SLC39A14 (solute carrier family 39 member 14)
- SLMAP (sarcolemma associated protein)
- SMPD4 (sphingomyelin phosphodiesterase 4)
- SMU1 (SMU1 DNA replication regulator and spliceosomal factor)
- SOAT1 (sterol O-acyltransferase 1)
- SPCS3 (signal peptidase complex subunit 3)
- SRPRB (SRP receptor subunit beta)
- SRSF3 (serine and arginine rich splicing factor 3)
- SRSF7 (serine and arginine rich splicing factor 7)
- SSR1 (signal sequence receptor subunit 1)
- SSR3 (signal sequence receptor subunit 3)
- SSR4 (signal sequence receptor subunit 4)
- STEAP3 (STEAP3 metalloreductase)
- SUN1 (Sad1 and UNC84 domain containing 1)
- SUSD5 (sushi domain containing 5)
- TAP2 (transporter 2, ATP binding cassette subfamily B member)
- TAPBP (TAP binding protein)
- TEX10 (testis expressed 10)
- TGFBI (transforming growth factor beta induced)
- TMED9 (transmembrane p24 trafficking protein 9)
- TMEM59 (transmembrane protein 59)
- TMSB4Y (thymosin beta 4 Y-linked)
- TMX3 (thioredoxin related transmembrane protein 3)
- TOMM40 (translocase of outer mitochondrial membrane 40)
- TOMM5 (translocase of outer mitochondrial membrane 5)
- TOMM6 (translocase of outer mitochondrial membrane 6)
- TOR1A (torsin family 1 member A)
- TRA2B (transformer 2 beta homolog)
- TXNDC15 (thioredoxin domain containing 15)
- VASN (vasorin)
- VPS18 (VPS18 core subunit of CORVET and HOPS complexes)
- WFS1 (wolframin ER transmembrane glycoprotein)

Lower abundance (98):
AAGAB, ADD1, AGFG1, AHDC1, ARL2, ASB6, BEND3, BPNT1, CAMK2G, CD2AP, CIAO1, CIROZ, CYP27A1, DCTN5, DDI2, DGKA, DIDO1, DNAJA2, DRG2, ELL, FAF1, FIP1L1, FNTA, GINS2, GMPPA,
HAGH, HIP1, IDE, INTS12, IRAK4, KCMF1, LOC105371474, LSM12, LSM2, LSM8, MAT2A, MED10, MMP3, MSH2, NAA10, NBN, NELFB, NHLRC2, NLGN1, NSUN2, NUCKS1, OTUB1, OXSM, P4HTM, PAFAH1B1,
PAWR, PCBP1, PGP, POLR2C, POLR2D, PPM1G, PPP2CB, PRPF31, PRRC2C, PSMB6, PSMC3, PSMC6, PUS7, RABGAP1, RBBP7, RBM12, RBM27, RCOR1, SCAF1, SCEL, SEC23B, SEC24C, SERPINB8, SF3A1, SF3A2,
SMAP1, SNAP29, SNX27, SPTBN2, SRRM2, SSB, STARD9, TARBP1, TBCC, TBL1XR1, TMEM41B, TRAPPC3, TSLIG3B, UAP1L1, URI1, UTP3, VPS11, VPS35, WTAP, XPO4, XRN1, ZC3H15, ZC3HC1

Gene list: SF539
Link: https://cellmodelpassports.sanger.ac.uk/passports/SIDM00083
